Gene set: Affective Disorders, Psychotic
Species: Homo sapiens
Database: Enrichr library DisGeNET
Set type: genes associated with a disease
Resource: https://www.disgenet.org

Genes (16):
- BCL2L10 (BCL2 like 10)
- BDNF (brain derived neurotrophic factor)
- CACNA1C (calcium voltage-gated channel subunit alpha1 C)
- COMT (catechol-O-methyltransferase)
- DAOA (D-amino acid oxidase activator)
- DFNB47 (deafness, autosomal recessive 47)
- DISC1 (DISC1 scaffold protein)
- FKBP5 (FKBP prolyl isomerase 5)
- HLA-A (major histocompatibility complex, class I, A)
- HP (haptoglobin)
- IL1RN (interleukin 1 receptor antagonist)
- MTHFR (methylenetetrahydrofolate reductase)
- PNLDC1 (PARN like ribonuclease domain containing exonuclease 1)
- SCZD12 (schizophrenia 12)
- SKAP2 (src kinase associated phosphoprotein 2)
- SLC6A4 (solute carrier family 6 member 4)
